NPM2 (Homo sapiens): relations recorded in curated interaction databases

NPM2 interacts with C1QBP (IntAct/BioGRID) [PMID 28514442, 33961781]; FN1 (HPRD) [PMID 7559467]; GOPC (IntAct/BioGRID) [PMID 28514442, 33961781]; ITGB1 (HPRD) [PMID 7768999, 11668187]; MTG2 (IntAct/BioGRID) [PMID 28514442, 33961781]; NPM1 (IntAct/BioGRID) [PMID 25416956, 26871637, 28514442, 31515488, 32296183, 33961781]; NPM3 (IntAct/BioGRID) [PMID 25416956, 28514442, 31515488, 33961781]; NPNT (HPRD) [PMID 11470831]; ODF2L (IntAct/BioGRID) [PMID 28514442, 33961781]; PLEKHF1 (IntAct/BioGRID) [PMID 32296183]; PLEKHF2 (IntAct/BioGRID) [PMID 25416956, 32296183]; RAD23A (BioGRID) [PMID 33961781]; RARA (BioGRID) [PMID 25416956, 26871637, 28514442, 32296183, 33961781]; SDCBP2 (IntAct/BioGRID) [PMID 25416956, 31515488]; SRPK2 (IntAct/BioGRID) [PMID 23602568]; TNC (HPRD) [PMID 11668187]; USP7 (BioGRID) [PMID 33961781]; VTN (HPRD) [PMID 7559467].